SCF complex assembly (GO:0010265)
Mus musculus, miEAA, GO Annotations indirect mature

microRNAs (4):
- mmu-miR-3087-3p
- mmu-miR-5125
- mmu-miR-3470a
- mmu-miR-3110-5p
